Organism: Homo sapiens
Source: Harmonizome dataset HMDB Metabolites of Enzymes
Set type: metabolite
Association: protein-metabolite associations by manual literature curation
Measurement: association by literature curation

Genes (34):
APOA1, APOA4, APOA5, APOB, APOC3, APOE, CD36, CEL, CES1, CETP, CPT1A, CPT1B, CPT2, DGAT1, DGAT2, LIPA, LIPC, LIPE, LIPF, LIPG, LPL, MGLL, MOGAT1, MOGAT2, MOGAT3,
MTTP, P4HB, PLB1, PNLIP, PNLIPRP1, PNLIPRP2, PNPLA3, PNPLA4, SLC27A1

Gene list: TG(20:2n6/22:2(13Z,16Z)/22:5(4Z,7Z,10Z,13Z,16Z))
Link: http://www.hmdb.ca/metabolites/HMDB53529
